PMC4471824-mmc4.xlsx-Up-Downregulated Genes-Unnamed 7
Homo sapiens, Enrichr library Rummagene signatures

Study: PMC4471824
Set type: gene sets mined from supplementary tables of open-access papers
Resource: https://rummagene.com/

Labelled up (32):
ABRA, ADAMTSL4, ARG1, ASPN, BAZ1A, CDA, CEBPA, COL14A1, CREB3L1, CRTAC1, CTNND2, DEPDC1B, DPEP1, DPY19L2, DPY19L2P1, DPY19L2P2, EMP1, FCN1, FCN2, FGL1, FNDC1, GRIA2, ITGB6, KIF5C, MECOM,
OSR2, RARRES1, SCN3A, SLC1A2, SLC25A4, TFF2, TTYH1
